Winter Shortland Temple Syndrome
Homo sapiens, Rat Genome Database disease ontology annotations

Identifier: DOID:9007790
Synonyms: asymmetric craniofacial malformations with polysyndactyly and abnormal skin and gut development; CRJS; Curry Jones syndrome
Parent terms: is a syndactyly; is a syndrome; is a Skin Abnormalities; is a Craniofacial Abnormalities
Evidence codes: EXP inferred from experiment; IAGP association of genotype and phenotype

Genes annotated directly (1):
- SMO (smoothened, frizzled class receptor): EXP from CTD; IAGP from OMIM; IAGP from ClinVar PMID:25741868
